Organism: Xenopus tropicalis
Source: Gene Ontology annotations
Aspect: biological process
Evidence codes: IEA electronic annotation

Genes annotated directly (1):
- plxna4 (plexin A4): acts upstream of or within, IEA

Further genes annotated to more specific terms (9):
agtpbp1, btbd3, foxb1, sall1, sall3, sall4, tacc1, tacc2, tacc3

GO term: telencephalon development
The process whose specific outcome is the progression of the telencephalon over time, from its formation to the mature structure. The telencephalon is the paired anteriolateral division of the prosencephalon plus the lamina terminalis from which the olfactory lobes, cerebral cortex, and subcortical nuclei are derived.
Identifier: GO:0021537
Synonyms: cerebrum development
Parent terms: is a animal gross anatomical part developmental process; part of forebrain development
Child terms with annotated genes: pallium development (4); olfactory lobe development (4); telencephalon cell migration (1)
